# EZH1 (enhancer of zeste 1 polycomb repressive complex 2 subunit)

Organism: Homo sapiens
Source: RegNetwork

Targets (3):
ZMYND11, E2F6, EED
